# hsa-miR-3150a-5p

Organism: Homo sapiens
Source: Harmonizome dataset TargetScan Predicted Nonconserved microRNA Targets
Set type: microRNA
Association: target gene-microRNA associations predicted using nonconserved miRNA seed sequences
Measurement: association by computational motif search

Genes (177):
QNG1, PLA2G4E, GRIN3A, COA3, ATPAF1, OSBPL2, RNF111, ARFGEF2, DSCC1, COG2, MAP3K4, TMEM127, ZNF786, EPB41L5, USB1, LRRC57, HSPA2, SSR3, CHRNA3, KMT2C, SMARCA2, UACA, C14orf180, FLCN, TSTD2,
CRY2, RNF14, TIMM10B, NIBAN1, NR2F2, HIF3A, ZNF518A, TRMT2B, RBM12B, MARVELD2, LMNTD1, RAD18, SNX30, PNMA8A, INHBE, TMEM201, INSM2, MMP2, ZNF226, WEE2, CHRNA1, TAPBP, SEPTIN8, GALNT17, VTI1A,
ZNF625, GRK5, DPYD, C1orf210, FDXACB1, NANOG, GHSR, TREML4, CCNG2, RILPL2, WHAMM, UNG, AUNIP, PRPS2, PCDHB7, CTF1, AKAP5, TPRG1, REEP3, PTCD1, ZNF701, TRIM59, ATP5MF-PTCD1, UBXN4, HNRNPLL,
ZBED2, ZNF559, MGAM, CS, LRRC70, FZD1, STMP1, AMER1, PBOV1, UVRAG, SS18, ASCC3, SEPTIN6, ABHD11, GALR1, ZFP36, FUBP1, AHI1, ERCC8, EIF1AD, CDH8, GTF3C3, KALRN, KIAA1586, ZBTB4,
APOBEC2, RFFL, UPRT, PCDH20, ABCC4, RCOR1, TIA1, ARHGAP44, RFX3, STK25, ARF6, SPA17, SETX, SLC16A5, DDX17, NAP1L2, PDGFD, CYP1A2, SZT2, HS3ST3A1, ATG14, DYNC1LI1, DUSP10, TSPAN5, HORMAD2,
UGT2B4, VDAC2, ZMYM2, ST3GAL4, THUMPD1, ZNF772, BRCC3, GALNT13, ZFP91, SSPN, KCNA1, ACTR6, ICAM4, IKZF1, SLC25A15, RPS6KA5, RREB1, PPP4R1, VSIG10, MAP2, PRTFDC1, FAM221A, PJA1, BTC, BEX4,
LORICRIN, NPAT, AAGAB, KCNQ4, ESYT3, IFT46, RHBDL3, PLAC4, TMX3, RASSF6, GFOD1, F2R, NLK, PFKFB2, TAX1BP3, MEGF8, GPR148, ZNF662, DCAF4L2, PDHA1, ATF5, RNF32, GSTCD, HARS1, PRDM2,
PRP4K, TRIM36

Link: http://www.targetscan.org/cgi-bin/targetscan/vert_70/targetscan.cgi?mirg=hsa-miR-3150a-5p
